Phenotype: oxidative stress resistance: normal (hydrogen peroxide)
Species: Saccharomyces cerevisiae S288C
Database: Saccharomyces Genome Database phenotype annotations
Parent terms: is a oxidative stress resistance: normal

Genes whose perturbation gives this phenotype (4):
- APN2 (DNA-(apurinic or apyrimidinic site) lyase APN2): null, classical genetics PMID:10022867
- COX11 (Cox11p): reduction of function, classical genetics PMID:17430883
- SCO1 (Cu-binding protein SCO1): reduction of function, classical genetics PMID:17430883
- YVC1 (Yvc1p): gain of function, classical genetics, hypersensitive, similar to wt cells; and compared to the null which is more resistant PMID:27708136
